retroarticular
Danio rerio, ZFIN single-gene phenotypes, by affected structure or process

The retroarticular is a cartilage bone that forms at the posteroventral tip of Meckel's cartilage where the interoperculomandibular ligament attaches (5.1 mm NL). In the adult it is basically triangular in shape. The retroarticular is ligamentously connected to the interopercle and preopercle posteriorly and abuts the ventral shelf of the dentary anteriorly.

Identifier: ZFA:0000422
Synonyms: retroarticulars
Parent terms: is a endochondral bone; part of ventral mandibular arch
Aspect: zebrafish anatomy

Genes whose perturbation gives this phenotype (9):
- edn1 (endothelin 1): (absent) edn1<tf216b/tf216b> (AB) ZDB-PUB-130711-1
- fgfr3 (fibroblast growth factor receptor 3): (endochondral ossification delayed) fgfr3<zf3388/zf3388> (AB) ZDB-PUB-200710-20; (poorly ossified) fgfr3<zf3388/zf3388> (AB) ZDB-PUB-200710-20; (endochondral ossification delayed) fgfr3<zf3389/zf3389> (AB) ZDB-PUB-200710-20; 1 more
- gpc4 (glypican 4): (absent) gpc4<hi1688Tg/hi1688Tg>; ir937Tg ZDB-PUB-161203-3; (malformed) gpc4<hi1688Tg/hi1688Tg> ZDB-PUB-161203-3; (shortened) gpc4<hi1688Tg/hi1688Tg> ZDB-PUB-161203-3
- sox9a (SRY-box transcription factor 9a): (aplastic) sox9a<hi1134Tg> ZDB-PUB-050209-1
- sox9b (SRY-box transcription factor 9b): (aplastic) WT + MO2-sox9b + MO3-sox9b ZDB-PUB-050209-1
- wls (Wnt ligand secretion mediator): (shortened) wls<c186/c186> ZDB-PUB-161203-3; (malformed) wls<c186/c186> ZDB-PUB-161203-3; (absent) wls<c186/c186>; ir937Tg ZDB-PUB-161203-3
- wnt16 (wingless-type MMTV integration site family, member 16): (cell population proliferation decreased occurrence) a131Tg; ba74Tg + MO1-wnt16 ZDB-PUB-170708-7
- wnt5b (wingless-type MMTV integration site family, member 5b): (absent) wnt5b<hi2735bTg/hi2735bTg>; ir937Tg ZDB-PUB-161203-3
- wnt9a (wingless-type MMTV integration site family, member 9A): (absent) wnt9a<zf754/zf754>; ir937Tg ZDB-PUB-161203-3
